Compound: propranolol
Species: Homo sapiens
Database: DSigDB
Evidence: approved drug, PubChem bioassay activity

Targets (15):
- ADRB1 (adrenoceptor beta 1): Kd 0.00182 uM; IC50 0.00254 uM; Kd 0.00603 uM; Kd 0.19953 uM
- ADRB2 (adrenoceptor beta 2): Kd 0.00024 uM; Ki 0.00046 uM; Kd 0.000603 uM; Kd 0.00079 uM
- ADRB3 (adrenoceptor beta 3): IC50 0.132 uM; Kd 0.16218 uM; Kd 0.2138 uM
- CYP1A2 (cytochrome P450 family 1 subfamily A member 2): IC50 4.0 uM
- CYP2C19 (cytochrome P450 family 2 subfamily C member 19)
- CYP2C9 (cytochrome P450 family 2 subfamily C member 9)
- CYP2D6 (cytochrome P450 family 2 subfamily D member 6 (gene/pseudogene)): IC50 1.9 uM; IC50 2.0 uM
- CYP3A4 (cytochrome P450 family 3 subfamily A member 4)
- HTR2A (5-hydroxytryptamine receptor 2A): IC50 1.466 uM
- HTR2B (5-hydroxytryptamine receptor 2B): IC50 0.342 uM
- HTR2C (5-hydroxytryptamine receptor 2C): IC50 2.294 uM
- HTR6 (5-hydroxytryptamine receptor 6): IC50 3.065 uM
- SIGMAR1 (sigma receptor chaperone 1): IC50 2.87 uM
- SLC6A4 (solute carrier family 6 member 4): IC50 0.38 uM
- TDP1 (tyrosyl-DNA phosphodiesterase 1): Potency 16.3601 uM
